# Inflammatory abnormality of the eye

Organism: Homo sapiens
Source: DisGeNET, all sources
Class: Disease or Syndrome

Score 0.1 to 0.3 (22):
- CYBA (cytochrome b-245 alpha chain)
- HLA-B (major histocompatibility complex, class I, B)
- ALDH3A2 (aldehyde dehydrogenase 3 family member A2)
- CTLA4 (cytotoxic T-lymphocyte associated protein 4)
- CYBB (cytochrome b-245 beta chain)
- FGFR3 (fibroblast growth factor receptor 3)
- GNA11 (G protein subunit alpha 11)
- GNAQ (G protein subunit alpha q)
- HLA-A (major histocompatibility complex, class I, A)
- HLA-DPA1 (major histocompatibility complex, class II, DP alpha 1)
- HLA-DPB1 (major histocompatibility complex, class II, DP beta 1)
- IL12B (interleukin 12B)
- NCF2 (neutrophil cytosolic factor 2)
- NCF4 (neutrophil cytosolic factor 4)
- PRTN3 (proteinase 3)
- MLX (MAX dimerization protein MLX)
- BAP1 (BRCA1 associated deubiquitinase 1)
- SF3B1 (splicing factor 3b subunit 1)
- PTPN22 (protein tyrosine phosphatase non-receptor type 22)
- CYSLTR2 (cysteinyl leukotriene receptor 2)
- CYBC1 (cytochrome b-245 chaperone 1)
- NCF1 (neutrophil cytosolic factor 1)

Score below 0.1, mostly text-mined (66):
- TNF (tumor necrosis factor)
- IL6 (interleukin 6)
- NR3C1 (nuclear receptor subfamily 3 group C member 1)
- IL1B (interleukin 1 beta)
- NR3C2 (nuclear receptor subfamily 3 group C member 2)
- MMP9 (matrix metallopeptidase 9)
- VEGFA (vascular endothelial growth factor A)
- AOC3 (amine oxidase copper containing 3)
- MIR146A (microRNA 146a)
- AGT (angiotensinogen)
- AKR1B1 (aldo-keto reductase family 1 member B)
- ANGPT1 (angiopoietin 1)
- ANXA1 (annexin A1)
- AIRE (autoimmune regulator)
- TSC22D3 (TSC22 domain family member 3)
- F2R (coagulation factor II thrombin receptor)
- F2RL1 (F2R like trypsin receptor 1)
- GHRHR (growth hormone releasing hormone receptor)
- CFH (complement factor H)
- HMGB1 (high mobility group box 1)
- IRF8 (interferon regulatory factor 8)
- IL1A (interleukin 1 alpha)
- IL9 (interleukin 9)
- IL10 (interleukin 10)
- IL17A (interleukin 17A)
- IRAK1 (interleukin 1 receptor associated kinase 1)
- IRF1 (interferon regulatory factor 1)
- LCN2 (lipocalin 2)
- LGALS1 (galectin 1)
- LIMK1 (LIM domain kinase 1)
- LOX (lysyl oxidase)
- MC1R (melanocortin 1 receptor)
- MDM2 (MDM2 proto-oncogene)
- NFKB1 (nuclear factor kappa B subunit 1)
- POMC (proopiomelanocortin)
- PPARA (peroxisome proliferator activated receptor alpha)
- PTPRC (protein tyrosine phosphatase receptor type C)
- RELA (RELA proto-oncogene, NF-kB subunit)
- REN (renin)
- SYT1 (synaptotagmin 1)
- TLR2 (toll like receptor 2)
- TLR4 (toll like receptor 4)
- TM7SF2 (transmembrane 7 superfamily member 2)
- SOCS1 (suppressor of cytokine signaling 1)
- NR1I2 (nuclear receptor subfamily 1 group I member 2)
- PCLAF (PCNA clamp associated factor)
- ATP6AP2 (ATPase H+ transporting accessory protein 2)
- PDLIM5 (PDZ and LIM domain 5)
- PLA2G15 (phospholipase A2 group XV)
- AATF (apoptosis antagonizing transcription factor)
- CD274 (CD274 molecule)
- ERVW-1 (endogenous retrovirus group W member 1, envelope)
- IRAK4 (interleukin 1 receptor associated kinase 4)
- IL17D (interleukin 17D)
- SLC52A1 (solute carrier family 52 member 1)
- MYDGF (myeloid derived growth factor)
- ACE2 (angiotensin converting enzyme 2)
- ERVK-6 (endogenous retrovirus group K member 6, envelope)
- GORASP1 (golgi reassembly stacking protein 1)
- WNK1 (WNK lysine deficient protein kinase 1)
- SLC52A2 (solute carrier family 52 member 2)
- PDCD1LG2 (programmed cell death 1 ligand 2)
- PWAR1 (Prader Willi/Angelman region RNA 1)
- IL27 (interleukin 27)
- MIR155 (microRNA 155)
- ERVK-20 (endogenous retrovirus group K member 20)

UMLS: C4020969
